GO0060706 cell differentiation involved in embryonic placenta development
Homo sapiens, miEAA, miRWalk GO mature

microRNAs (10):
- hsa-let-7b
- hsa-miR-106b-5p
- hsa-miR-125b-5p
- hsa-miR-138-5p
- hsa-miR-193b-3p
- hsa-miR-19b-3p
- hsa-miR-335-5p
- hsa-miR-373-3p
- hsa-miR-615-5p
- hsa-miR-92a-3p
